Organism: Homo sapiens
Source: Enrichr library Rummagene transcription factors
Set type: gene sets mined from supplementary tables of open-access papers
Resource: https://rummagene.com/

Genes (45):
AMIGO2, APOBR, ARF6, B4GALT2, CD109, CD300LB, CXCR4, DEK, DVL2, EIF2S3, EIF2S3B, EIF4G2, GAB3, HSPA8, ING3, INHBA, ITPR1, KLHDC8B, LYRM1, MAP3K11, MED29, MGME1, MSL3, NET1, NFE2,
NUFIP2, PCED1B, PDE4DIP, PGD, PLEKHO1, PLK1, PLPBP, PTPN6, RELA, RHOV, RIOX1, SGK1, SIGLEC14, SIGLEC5, SMPDL3A, TM2D3, TMEM252, VPS37C, ZBTB10, ZNF780A

Gene set: PMC10331420-NIHMS1908116-supplement-supplemental Figures Files included.pdf-10-ZNF24 ZNF24
Study: PMC10331420
